peptide modification
Canis lupus familiaris, Gene Ontology annotations

The covalent alteration of one or more amino acid residues within a peptide, resulting in a change in the properties of that peptide.

Identifier: GO:0031179
Parent terms: is a peptide metabolic process
Child terms with annotated genes: peptide amidation (1)
Aspect: biological process
Evidence codes: IEA electronic annotation

Genes annotated directly: involved in, IEA (4):
LANCL1, LANCL3, GGT1, LANCL2

Further genes annotated to more specific terms (1):
PAM
